Organism: Bos taurus
Source: Gene Ontology annotations
Aspect: cellular component
Evidence codes: IEA electronic annotation; ISS sequence or structural similarity

Genes annotated directly (2):
- KNL1 (kinetochore scaffold 1): part of, IEA
- ZWINT (ZW10 interacting kinetochore protein): part of, ISS

GO term: Knl1/Spc105 complex
A kinetochore subcomplex that binds to centromeric chromatin and forms part of the outer kinetochore. It is involved in kinetochore-microtubule binding, recruiting microtubule binding outer kinetochore subunits. It is essential for kinetochore binding by components of the spindle assembly checkpoint. In humans, budding and fission yeast, it consists of KNL1/ZWINT, Spc105p/Kre28p and Spc7/Sos1, members of the Panther PTHR28260 and PTHR37329 families, respectively.
Identifier: GO:0180019
Synonyms: KNL-1 complex; KNL1 complex; Spc105 complex; Spc105p/Kre28p complex
Parent terms: is a protein-containing complex; part of outer kinetochore
